microRNA set: Pleural mesothelioma
Species: Homo sapiens
Database: miEAA, MNDR precursor

microRNAs (4):
- hsa-mir-145
- hsa-mir-34c
- hsa-mir-16-1
- hsa-mir-34b
